atrioventricular canal development
Danio rerio, FishEnrichr library Phenotype GeneRIF Predicted zscore

Set type: genes predicted for the term from their co-expression with genes already linked to it

Genes (92):
hspa12b mmp2 cdh2 unc45b mcamb acvrl1 pgk1 vclb tgfb2 tnnt2a myo1cb tgfb3 flncb gata5 smad1 adgra2 notch1b tbx20 hspb11 gas6 spry4 tie1 plod1a alcama tmem88a
msna dtnba jam3b myo18ab popdc2 gna12a ppp2r3a tek mylk3 foxo4 mef2ca itgb1a lrrc39 cdh5 ntn1b smyd1b nppb mustn1b sele angptl2b cav1 msrb3 flt1 meis1b rnf207b
bmp10 cmlc1 myo1ea lama5 gsk3ba kdr trpv4 hspb7 serpine1 mdka kank2 egfl7 zbtb4 il6st igf2b kdrl kcnh6a heg1 urp1 f10 pou3f2b ltbp3 nkx2-5 dusp6 myh10
tbx5a macf1a lfng zeb1b gata4 trim63a epas1b ccdc80 vdac2 slit3 nr2f2 itga5 dhh rock2a gpib actc2 aqp8a.1
